# Cholangiopathy

Organism: Homo sapiens
Source: DisGeNET, all sources
Class: Disease or Syndrome

Score below 0.1, mostly text-mined (6):
JAG1 ABCB4 SLC4A2 TNFSF10 POGLUT1 DCD

UMLS: C3666017
